Kinase: MAPK1 (mitogen-activated protein kinase 1)
Species: Homo sapiens
Database: KEA3, mentha library
Content: binding partners from mentha

Interacting proteins (255):
CEBPB, RPTOR, CILK1, DUSP12, EGLN3, MAPK14, ILKAP, MAPKAPK5, PTPRE, SORBS3, COPS6, PXN, NHERF1, DUSP6, RET, TNFRSF1A, MAP2K2, DUSP1, DNAAF5, PACSIN3, RXRA, TOB1, CTSD, RPS6KA4, NAV1,
PPARG, PPP1CC, ETS1, RNF8, DUSP3, PEA15, TNIP2, PTPRR, STAT5A, NOXA1, HMMR, LCK, PEBP1, NUP153, MKNK2, SHC1, MAP3K1, ATP6V1D, FERMT2, GAPDH, CAV1, MYC, CHEK2, RPS6KA3, CEP350,
DCUN1D1, HSF4, ADAM15, CIITA, FOXO3, TH, PTPRJ, CUEDC2, ATP1A1, PPP2R5C, CHEK1, PTPRF, GORASP2, DUSP7, SMAD3, LZTS2, H2AC8, OTUB1, SREBF1, FGF5, SREBF2, ARRB2, ADAM17, HNF4A, FHL2,
CENPE, IER3, NOTCH1, TSC2, UBTF, STAB2, GAB2, SP1, ITPK1, NEB, MCM2, KLF11, WDR83, ALK, CCND1, DUSP4, CSNK2A1, KDR, MDFI, RAF1, PDE4D, TOP2A, ABCE1, ESR2, CUL7,
SFPQ, BANP, GATA4, PLEKHA7, DUSP16, BLVRA, PTPN7, KSR1, EIF4EBP1, MBP, AR, MTPN, ARHGEF2, BRAF, VCP, LMNB2, PGR, TNIP1, VDR, CITED2, REST, DYRK1B, VCAM1, BCL2, MTIF3,
TP53BP1, CREBBP, TPR, SQSTM1, ID2, CRP, IFI35, RPS6KA1, HMGB1, NEK2, ENAH, VDAC1, MAP2K7, KRT8, KARS1, TP53, BRCA1, GTF2I, STAT3, HDAC4, RABGEF1, ITGB6, ELK4, RPS6KA2, PTGDR,
INSR, TNIK, MAPK3, PPM1A, TNFRSF25, LAMTOR3, RYK, DUSP2, ARHGAP9, PPP1R18, UBR5, CRKL, GNPTAB, SHANK3, PRPSAP1, NTMT1, MKNK1, BCL2L11, KSR2, SUPT20H, PECAM1, YBX3, SYNE2, PSMA1, MAPK1,
ATF2, PPP2R5B, DUSP5, MSX2, MAP2K1, STYX, IQGAP1, MAP2K4, DCC, CASP9, ITGAV, GSK3B, DUSP8, PRKCE, PTPN5, SMAD1, SRC, CAPN2, MAP3K10, KRAS, TLE5, VAV1, MAPK12, TNKS2, MAP2K6,
XPO6, HLA-B, CASP8, TTN, PTPRB, STXBP1, DUSP19, EP300, PLA2G4A, ARRB1, HDAC6, FOS, PKM, TFCP2, ELK1, DUSP9, RMDN3, H4C16, POLR2G, GSTP1, BARD1, ZC3HC1, DGCR8, RARA, JUN,
JUND, C1QBP, TIAL1, PML, MICOS10, SNCA, YBX1, PAX5, PRKN, AGTR1, CACYBP, ECT2, HIF1A, SNCG, NTRK1, MAP3K3, PPP1CA, MAPKAPK2, PRDX6, ZBTB42, NCOA3, ESR1, DAPK1, PDCD6IP, CDC25C,
PPP2CA, PLAGL2, HSCB, HSF1, GADD45A
